# Ceroid lipofuscinosis neuronal 2

Organism: Homo sapiens
Source: Enrichr library Rare Diseases GeneRIF Gene Lists
Set type: genes associated with a disease
Resource: https://www.ncbi.nlm.nih.gov/gene/about-generif

Genes (31):
SMN1, GRN, AGER, SMN2, HEXB, CLN5, CLN3, CTSF, TARDBP, ATP13A2, SLC22A12, CTSD, SPG11, OPTN, MFSD8, PPT2, UBQLN2, SORT1, CLN8, CLN6, PSAP, CDKN1A, TFEB, CERS1, GAD2,
PPT1, SQSTM1, TPP1, SNCA, DNAJC5, SCARB2
